Organism: Homo sapiens
Source: Harmonizome dataset GO Biological Process Annotations 2015
Set type: biological process

Genes (405):
RAB7A, TFRC, ATP6V1D, NPTN, AVPR1B, ATP7B, CNGB1, PLA2G6, SLC30A5, CD24, ATP2B4, ABL2, TESMIN, LPAR3, F2RL1, BDKRB2, TMBIM6, PML, GRINA, TFR2, PRKCA, OXT, C5AR1, EDN2, ATP6V0C,
NOX1, GCM2, ATP6V1C2, HTR2A, ATP6AP1, RAB39A, ATP6V1E2, GNB1, ATP6V1B2, NPY2R, ACO1, SLC8B1, TGFB1, TTPA, CCL7, ATP6V1G2, PLCG2, TF, CCL13, TAC1, ABL1, DRD1, SCARA5, HEPH, ANXA7,
NUBP1, SLC40A1, ABCB6, CCL14, APOE, RMDN3, SLC4A4, GCK, FASLG, CD52, CLIC4, AVP, TPT1, JPH3, ATP1B1, TNNI3, GHRL, ALAS2, LTF, SLC30A1, HRH4, SLC4A8, CCKBR, MICU2, PLCE1,
CCL2, CALB1, CRHR1, HFE, OPRL1, HERPUD1, FXN, RAB20, FGF2, RAB38, MCOLN1, APP, SLC4A1, PSEN1, PTH, IL2, CCR8, JPH1, SLC4A7, ATP7A, ATP2B2, LPAR1, TMEM165, RYR3, KNG1,
AGTR2, ATOX1, GPER1, SLC39A13, HTR2B, ATP2A1, TRPC5, FTL, ESR1, SLC22A17, TRPC4, PDGFRA, SV2A, TRPC7, EDN3, DMPK, FIS1, ATP1B2, AGTR1, ERO1A, CACNA1F, MICU1, ATP2A2, CD55, RYR1,
PKD2, ATP6V0D1, STOML2, IMMT, TRDN, CCL21, MCHR1, TBXA2R, TFAP2B, BMP6, ATP6V0B, MT4, NPFF, SLC8A3, CHRNA9, GRIK2, PIK3CB, CCR9, S1PR3, CXCR4, CCL23, MCUR1, SLC4A5, CCR4, EPHX2,
ATP1A1, HIF1A, ERFE, ATP6V1F, ADM, GPR3, S1PR1, ABCB7, CCL28, PTPRC, CALCA, SLC4A10, CYBRD1, PRKCE, BDKRB1, GPR12, CCR10, NMUR2, PDE6A, SCO1, CCL1, ATP13A4, PDE6B, CACNA1A, KEL,
CHRM2, ARF1, KCNK3, S1PR4, CALCB, SLC4A3, BCL2, XK, SCO2, STIM2, SAA1, FTMT, TGM2, SMDT1, MCUB, PRNP, SLC31A2, ATP6V1G1, ATP1A4, TRPM8, UTS2R, CCL15, GLP1R, SLC31A1, MT3,
RYR2, TCIRG1, CD38, XCL1, MT2A, CASR, P2RY4, GNA15, CLN6, JPH4, F2R, MAFG, ANK2, IREB2, HMOX2, KCNMA1, PKD1, CCL11, ATP6V0A2, DRD4, CCR3, ATP2C1, LPAR2, TRPM1, HEXB,
TPCN2, INPP4B, CCR5, GALR2, PIK3CG, FXYD1, GTF2I, SLC26A6, C3AR1, ATP1A2, ATP6V1C1, RAP1GDS1, HMOX1, AVPR1A, SLAMF8, ATP6V0E1, TRPC6, ATP6V1G3, CP, DLG4, GALR1, CAV3, GJA1, APLP2, SLC39A4,
PLN, CACNA1C, PPT1, CLDN16, GRIN1, GRM1, CLN5, ATP6V1E1, CAV1, HCRT, CUL5, NEDD4L, BAK1, CCL8, SLC9A8, C5, MT1X, NOL3, CALR, CHERP, SLC25A27, BAX, SLC4A2, ATP6V0A1, DRD2,
CFTR, OXTR, ABCG2, SLC39A14, STC1, PSEN2, GNA13, DDIT3, ITPR3, ADCYAP1, ATP6V1H, SLC9A1, UTS2, PTK2B, FKBP1B, LRP6, JPH2, EDNRA, SLC24A4, SLC35G1, PKHD1, TRPC1, FTH1, ATP5F1B, AQP11,
CDH23, CXCL13, TMEM64, CAMK2D, P2RX7, P2RY1, CHRNA10, CACNB4, SLC4A11, SLC4A9, KCNA5, SOD1, CCR2, CCR6, CXCL12, BCAP31, CXCR3, KCNJ2, PRKCB, LCN2, TRPV4, AGT, FKBP1A, ATP1B3, FTHL17,
RGN, ATP6V0A4, C1QTNF1, F2, ATP6V1A, HTR2C, RXFP3, FLVCR1, LCK, GNAT2, TRPM7, GNG3, TMPRSS3, CCL19, HRC, STC2, MELTF, CSRP3, PTH1R, SLC26A3, PRKACA, CCR7, HPX, RIC3, MYC,
GIPR, ATP6V0D2, MCU, CD40, TACR1, HRH3, PVALB, SLC11A1, CALB2, DISC1, ADRA1A, CLCN3, VDR, CCL3, CCR1, CCDC22, JAK2, VAPB, C7, ITPR1, ITGB1, CLN3, SLC46A1, XCR1, NDFIP1,
TRPV5, EDN1, EDNRB, ELANE, CHP1, ATP6V0E2, CYSLTR1, GPR6, CA2, STEAP3, GDF2, CCL5, DRD3, DRD5, WFS1, SLC24A2, SLC11A2, PROK2, HAMP, SLC30A8, NMB, PTGER3, CCKAR, ATP6V1B1, ATP1A3,
CXCR2, IBTK, SLC39A6, SYPL2, SLC8A1

Set: cellular cation homeostasis
Any process involved in the maintenance of an internal steady state of cations at the level of a cell. (Gene Ontology, GO_0030003)
Link: http://amigo.geneontology.org/amigo/term/GO:0030003
